Organism: Mus musculus
Source: Alliance of Genome Resources disease annotations
Evidence codes: IEA electronic annotation

Associated genes (1):
- Nags: implicated via orthology, IEA based on NAGS (Hsa)

Disease: N-acetylglutamate synthase deficiency
A urea cycle disorder characterized by accumulation of ammonia in the blood that has material basis in homozygous or compound heterozygous mutation in the NAGS gene on chromosome 17q21.31.
Identifier: DOID:0112258
Synonyms: hyperammonemia due to N-acetylglutamate synthase deficiency; hyperammonemia due to N-acetylglutamate synthetase deficiency; N-Acetyl Glutamate Synthetase Deficiency; N-acetylglutamate synthetase deficiency; NAGSD; NAGS deficiency
Parent terms: is a autosomal recessive disease; is a urea cycle disorder
